# Spinal rigidity

Organism: Homo sapiens
Source: Enrichr library DisGeNET
Set type: genes associated with a disease
Resource: https://www.disgenet.org

Genes (23):
COL6A2, INPP5K, FHL1, FKTN, POMT2, ACVR1, COL6A3, POMT1, SEPSECS, BAG3, NEB, MGME1, CAVIN1, ACTA1, ORAI1, HSPG2, SELENON, COL12A1, TOR1AIP1, COL6A1, TRIP4, KY, LMNA
